Organism: Homo sapiens
Source: ChEA3 tissue library, liver
Content: genes co-expressed with the factor in samples of this tissue

Co-expressed genes (300):
ZNF761 ZNF841 SLC25A36 ZNF614 ZNF211 OFD1 TSPYL2 PGF ZNF160 ZNF558 UBE2Q2 COL4A5 PLEKHH1 FAM219B OTX2 TBC1D3K WSB1 CAPRIN2 EDA2R HOOK3 HNRNPA1P64 ZBTB40 HSP90B1 STK39 ZNF816
SLC1A3 TMEM50B MAGED4B HSPA5 NRDC HNRNPA1P27 MIA-RAB4B GIPR S100A13 SLC9A7 PRPF39 COL4A6 ZNF701 PLXNA3 MOSPD1 SPINT1 POLI ZNF613 ZNF600 CXCL17 CTD-2331H12.5 KCND1 ANAPC4 NPEPPS FAM174B
PDIA3 RFX6 ZNF419 AC013268.3 TMEM164 DNAJC10 CRELD1 BRICD5 TCEAL9 ZNF532 ZNF223 OVOL2 MIS12 ZNF549 ESRP1 ZSCAN4 GAS2L1P2 AP1G2 RCBTB1 FLRT3 RP11-420K14.1 ZNF83 HYOU1 ZNF28 RBM5
LGI4 DPY19L3 PDIA6 VN1R51P PDIA4 MAGED1 CNKSR1 RFPL3S PRSS46P FNBP4 FYRD1 PTPRM ENTPD4 NAP1L4P1 MAP3K15 ZNF431 LCN9 ZNF165 SEC31A AFP ZNF615 ZNF415 TNFRSF10B GJA1 CDKL5
RGPD6 AC226119.4 CLDN18 ZNF626 H2AP SPINK1 LAMA1 ZNF195 DNAJB11 MANF MS4A18 ZNF154 GGT3P FLRT2 NCBP3 ASRGL1 LHFPL2 ARHGAP8 NT5C2 ZNF93 ZNF204P AC074141.3 SLC9A6 ZNF468 RPRM
ALOX15B IGF2BP2 DRAXINP1 GNB3 BAX MYO3A GGTLC5P ZNF525 FAR1 SF3B1 ZNF611 ZNF607 MRPS6 GOLM1 MIER3 SOS1 CASK MSTO2P TPM3P9 SMARCA1 ZNF702P ZRANB3 PKDCC ZSCAN12P1 CCDC93
AC078899.3 CLEC18C TRNP1 OVOL1 SSXP10 DOC2A AK4 DYNC1LI2 CPT1B IST1 CH17-248H7.2 ARID3B ASXL1 ZNF440 GOLGA8A ZMYM3 EPCAM TOP3B CRELD2 OSBPL2 TMEM87B MYRFL ZNF571 TMED9 OR8Q1P
BCORL1 MORF4L2 LARP4B NPHP3 NEDD4L ZNF177 ALG13 TOP6BL ZNF547 MED17 RP11-488L18.4 MYEF2 ZNF320 ZNF321P FOXJ3 OCRL PRSS16 SYTL5 IGSF3 YTHDC1 ZNF826P TMEM87A TBC1D3B TUT4 GRIP2
SLC25A29 ZNF354A FAM9A HS6ST2 GGTLC3 ZNF43 ZNF14 DOCK3 CYP4F25P MSTO1 CDS1 TMC7 TPM3P6 RBM39 OOSP2 RAB15 RCN2 MTA3 XXBAC-BCX105D18.9 ZNF304 SIPA1L1 ATP2A2 WASH6P ZNF224 CEACAM19
DNASE1 MACIR ZNF880 KDM5C GPC3 PABIR2 ZFP28 CYTH2 PARP6 MARCHF6 SMG1P7 CTD-2503O16.1 POLR2B PWWP3B MAPK8IP3 ZNF649 DUSP13B OCLN IHH TCEAL8 XXBAC-BPG111L9.8 GOLT1B ZNF222 ZNF137P ATP9A
C1orf116 HMGN1 MFGE8 SPART ZNF90 F11R RALGPS1 CTD-2583A14.11 VEGFA DEF8 POFUT2 PGM3 HNRNPDL ANO9 CATSPERH ZNF737 CH17-258A22.4 ZNF793 RP11-417L14.1 STX3 NKTR KDM5B ZG16 ZC3H7A PDCL3P4
GULP1 EBF4 DDOST STK26 HERPUD1 GOLGA3 EXD2 SLC7A6OS DDIT3 MYSM1 ARMCX3 LGALS3 VSTM5 MANBA KDM6A SLC7A6 IL37 MDM2 RBPJ ZNF667 RP1-4G17.5 CNOT11 STX1A DHX32 MAP9

Transcription factor: ZNF432 (zinc finger protein 432)
